Set: occipital pole
Species: Homo sapiens
Database: Harmonizome dataset TISSUES Text-mining Tissue Protein Expression Evidence Scores
Description: The most posterior promontory of each cerebral hemisphere; the apex of the occipital lobe. (BRENDA Tissue and Enzyme Source Ontology, BTO_0001868)
Set type: tissue
Association: protein-tissue associations from automated text-mining of biomedical literature
Measurement: association by text-mining

Genes (40):
- PJA2 (praja ring finger ubiquitin ligase 2)
- NECAB3 (N-terminal EF-hand calcium binding protein 3)
- NECAB1 (N-terminal EF-hand calcium binding protein 1)
- NECAB2 (N-terminal EF-hand calcium binding protein 2)
- GPR61 (G protein-coupled receptor 61)
- PJA1 (praja ring finger ubiquitin ligase 1)
- PDE7B (phosphodiesterase 7B)
- ALDH1B1 (aldehyde dehydrogenase 1 family member B1)
- PDE7A (phosphodiesterase 7A)
- UBE2D2 (ubiquitin conjugating enzyme E2 D2)
- DCLK1 (doublecortin like kinase 1)
- SULT1A3 (sulfotransferase family 1A member 3)
- NCS1 (neuronal calcium sensor 1)
- ALDH3A2 (aldehyde dehydrogenase 3 family member A2)
- SUOX (sulfite oxidase)
- EPHA7 (EPH receptor A7)
- SULT1A4 (sulfotransferase family 1A member 4)
- ALDH1A1 (aldehyde dehydrogenase 1 family member A1)
- RPS19 (ribosomal protein S19)
- LRRK2 (leucine rich repeat kinase 2)
- SULT1A1 (sulfotransferase family 1A member 1)
- UBE2H (ubiquitin conjugating enzyme E2 H)
- ALDH2 (aldehyde dehydrogenase 2 family member)
- SCN2A (sodium voltage-gated channel alpha subunit 2)
- STX1A (syntaxin 1A)
- IDH1 (isocitrate dehydrogenase (NADP(+)) 1)
- SMUG1 (single-strand-selective monofunctional uracil-DNA glycosylase 1)
- CHAT (choline O-acetyltransferase)
- GJB6 (gap junction protein beta 6)
- IDH2 (isocitrate dehydrogenase (NADP(+)) 2)
- GRM1 (glutamate metabotropic receptor 1)
- GRIN2A (glutamate ionotropic receptor NMDA type subunit 2A)
- PRKN (parkin RBR E3 ubiquitin protein ligase)
- MAOA (monoamine oxidase A)
- PTCH1 (patched 1)
- MAOB (monoamine oxidase B)
- DCX (doublecortin)
- GRIN2B (glutamate ionotropic receptor NMDA type subunit 2B)
- GLUL (glutamate-ammonia ligase)
- TAC1 (tachykinin precursor 1)
